Organism: Xenopus laevis
Source: Gene Ontology annotations
Aspect: biological process
Evidence codes: IEA electronic annotation; ISS sequence or structural similarity

Genes annotated directly (2):
- taf3.S (TATA-box binding protein associated factor 3 S homeolog): acts upstream of or within, IEA
- hapstr1.S (HUWE1 associated protein modifying stress responses S homeolog): acts upstream of or within, ISS

Further genes annotated to more specific terms (2):
- triap1.S (TP53 regulated inhibitor of apoptosis 1 S homeolog)
- triap1.L (TP53 regulated inhibitor of apoptosis 1 L homeolog)

GO term: negative regulation of signal transduction by p53 class mediator
Any process that stops, prevents or reduces the frequency, rate or extent of signal transduction by p53 class mediator.
Identifier: GO:1901797
Synonyms: down regulation of signal transduction by p53 class mediator; down-regulation of signal transduction by p53 class mediator; downregulation of signal transduction by p53 class mediator
Parent terms: is a regulation of signal transduction by p53 class mediator; is a negative regulation of intracellular signal transduction
Regulates: negatively regulates signal transduction by p53 class mediator
Child terms with annotated genes: negative regulation of intrinsic apoptotic signaling pathway by p53 class mediator (2)
